phosphorus metabolic process
Arabidopsis thaliana, Gene Ontology annotations

The chemical reactions and pathways involving the nonmetallic element phosphorus or compounds that contain phosphorus.

Identifier: GO:0006793
Synonyms: phosphorus metabolism
Parent terms: is a metabolic process
Child terms with annotated genes: polyphosphate metabolic process (1); nucleoside triphosphate metabolic process (118); deoxyribonucleoside diphosphate biosynthetic process (1); glyphosate metabolic process (2); organophosphate metabolic process (671)
Aspect: biological process
Further genes annotated only to more specific terms: 674
Evidence codes: IGI genetic interaction

Genes annotated directly (1):
- CAX3 (cation exchanger 3): acts upstream of or within, IGI with CAX1 PMID:16055687
